Organism: Homo sapiens
Source: Harmonizome dataset WikiPathways Pathways 2024
Set type: pathway
Association: protein-pathway associations from curated pathways
Measurement: association by literature curation

Genes (7):
MOCS2, XDH, AOX1, SUOX, GPHN, MOCS1, MTARC2

Gene list: Molybdenum cofactor Moco biosynthesis
Link: https://www.wikipathways.org/pathways/WP4507.html
